microRNA set: GO0002830 positive regulation of type 2 immune response
Species: Homo sapiens
Database: miEAA, miRWalk GO mature

microRNAs (3):
hsa-miR-192-5p hsa-miR-215-5p hsa-miR-335-5p
